Organism: Homo sapiens
Source: MSigDB 2026.2.Hs, GO biological process

Members (14):
ATM ATR CDKN1A CDKN2A CHEK1 CHEK2 MIR21 MME PLA2R1 ROMO1 SERPINE1 TERT TP53 WNT16

Gene list: GOBP_REPLICATIVE_SENESCENCE
replicative senescence
Exact source: GO:0090399
